Organism: Homo sapiens
Source: MSigDB 2026.2.Hs, GO biological process

Members (122):
ATP5F1A, ATP5MGL, NDUFS5, NDUFS8, NDUFC2, NME6, TAFAZZIN, PPARA, ATP5MF, PID1, ATP5MC1, CTPS1, CAD, IMPDH1, NDUFV1, SDHD, NDUFS1, MIR675, AK4, STAT3, ATP5MK, ATP5ME, NDUFB5, ATP5IF1, SDHA,
PRKN, NDUFA9, ATP5MG, DNAJC30, NME5, UMPS, SDHB, IL4, NDUFA10, HNF1A, MAP2K1, PRKAG2, ATP5MC2, AK3, NDUFA6, TREM2, ATP5PF, NDUFA8, MT-ND4, ATP5F1EP2, NME3, ATP5F1B, NDUFB2, NDUFS6, NDUFA12,
IMPDH2, COX11, STOML2, NDUFA3, NDUFA13, ALDOA, NDUFV2, ADCY10, NME7, SPHK2, NDUFS7, NDUFAB1, VCP, ATPSCKMT, ATP5PO, NDUFB1, NDUFB3, NME2, PARP1, MIMS2, MT-ND4L, TGFB1, ATP5F1E, MT-ND2, NDUFA7,
NDUFA5, ATP5MC3, NUDT2, ATP5PB, MT-ND6, NDUFB10, ANTKMT, NME1, MT-ND5, NDUFC1, TMSB4X, UCK1, MT-ND3, NDUFB8, ATP5F1C, VPS9D1, NDUFB11, ATP5PD, CTPS2, NDUFS4, NME4, NDUFS3, ENO1, NDUFS2, PINK1,
ATP5MJ, MT-ATP6, AK1, ATP6V0C, LDHC, NDUFA1, NDUFB6, MT-ATP8, NDUFB7, UCKL1, SLC25A13, NDUFA2, SDHC, MT-ND1, NDUFB9, UCK2, NDUFV3, ATP5F1D, DHODH, NDUFB4, NME9, NDUFA11

Gene list: GOBP_NUCLEOSIDE_TRIPHOSPHATE_BIOSYNTHETIC_PROCESS
nucleoside triphosphate biosynthetic process
Exact source: GO:0009142
